Organism: Gallus gallus
Source: Gene Ontology annotations
Aspect: biological process
Evidence codes: IBA biological aspect of ancestor; IEA electronic annotation

Genes annotated directly: involved in, IEA (5):
ANKRD11, HHIP, LAMA5, RAB33B, SH3PXD2B

Genes annotated directly: involved in, IBA (6):
COL1A1 COL28A1 COL3A1 COL5A1 RFLNA RFLNB

Further genes annotated to more specific terms (60):
- CTDSPL2 (CTD small phosphatase like 2)
- MTHFD1L (methylenetetrahydrofolate dehydrogenase (NADP+ dependent) 1 like)
- HOXB3 (homeobox B3)
- BMPR1B (bone morphogenetic protein receptor type 1B)
- HOXB9 (homeobox B9)
- CTAGE1 (cutaneous T-cell lymphoma-associated antigen 1)
- CTNNB1 (catenin beta 1)
- DLX5 (distal-less homeobox 5)
- HOXC9 (homeobox C9)
- DSCAML1 (DS cell adhesion molecule like 1)
- PHOSPHO1 (phosphoethanolamine/phosphocholine phosphatase)
- HOXD3 (homeobox D3)
- ANXA2 (annexin A2)
- ALX1 (ALX homeobox 1)
- NPR2 (natriuretic peptide receptor 2)
- A0A8V0ZYL9
- ATF2 (activating transcription factor 2)
- CYP26B1 (cytochrome P450 family 26 subfamily B member 1)
- HOXA3 (homeobox A3)
- SHH (sonic hedgehog)
- LRP5 (LDL receptor related protein 5)
- INPPL1A (inositol polyphosphate phosphatase like 1A)
- HOXA11 (homeobox A11)
- RAB23 (RAB23, member RAS oncogene family)
- FGFR2 (fibroblast growth factor receptor 2)
- FBN2 (fibrillin 2)
- NPPC (natriuretic peptide C)
- HOXC11 (homeobox C11)
- OSR1 (odd-skipped related transciption factor 1)
- NIPBLZ (NIPBL cohesin loading factor Z)
- BMP4 (bone morphogenetic protein 4)
- HOXB4 (homeobox B4)
- HOXD4 (homeobox D4)
- HOXA9 (homeobox A9)
- SOX9 (SRY-box 9)
- HOXA1 (homeobox A1)
- CDH7 (cadherin 7)
- WDR60 (WD repeat domain 60)
- ATG9A (autophagy related 9A)
- LHX1 (LIM homeobox 1)
- SFRP4 (secreted frizzled related protein 4)
- FREM1 (FRAS1 related extracellular matrix 1)
- MMP13 (matrix metallopeptidase 13)
- WNT11 (Wnt family member 11)
- TWIST1 (twist family bHLH transcription factor 1)
- TSKU (tsukushi, small leucine rich proteoglycan)
- SOX11 (SRY-box 11)
- PDGFRA (platelet-derived growth factor receptor, alpha polypeptide)
- STC1 (stanniocalcin 1)
- HOXD11 (homeobox D11)
- IRX5 (iroquois homeobox 5)
- TRPV4 (transient receptor potential cation channel subfamily V member 4)
- HOXA4 (homeobox A4)
- CDH2 (cadherin 2)
- NIPBL (NIPBL cohesin loading factor)
- HOXD9 (homeobox D9)
- TF (transferrin (ovotransferrin))
- CER1 (cerberus 1, DAN family BMP antagonist)
- SDC3 (syndecan 3)
- NOG (noggin)

GO term: skeletal system morphogenesis
The process in which the anatomical structures of the skeleton are generated and organized.
Identifier: GO:0048705
Synonyms: skeletal morphogenesis
Parent terms: is a animal organ morphogenesis; part of skeletal system development
Child terms with annotated genes: cartilage condensation (5); embryonic skeletal system morphogenesis (31); bone trabecula formation (1); bone morphogenesis (27)
